Disease: retinal drusen
Species: Mus musculus
Database: Alliance of Genome Resources disease annotations
Description: Colloid or hyaline bodies lying beneath the retinal pigment epithelium. They may occur either secondary to changes in the choroid that affect the pigment epithelium or as an autosomal dominant disorder of the retinal pigment epithelium.
Identifier: DOID:2569
Parent terms: is a degeneration of macula and posterior pole; is a retinal degeneration
Child terms with annotated genes: Doyne honeycomb retinal dystrophy (1); basal laminar drusen (2)
Evidence codes: IEA electronic annotation

Associated genes (2):
- Cfh (complement component factor h): implicated via orthology, IEA based on CFH (Hsa)
- Cfhr4 (complement factor H-related 4): implicated via orthology, IEA based on CFH (Hsa)

Further genes annotated to more specific terms (1):
Efemp1
